Gene set: GOBP_SPERM_MITOCHONDRIAL_SHEATH_ASSEMBLY
Species: Mus musculus
Database: MSigDB 2026.2.Mm, GO biological process
Description: sperm mitochondrial sheath assembly
Exact source: GO:0120317

Members (10):
- Gk2 (glycerol kinase 2)
- Misfa (mitochondrial sheath formation associated)
- Ccdc188 (coiled-coil domain containing 188)
- Lrrc46 (leucine rich repeat containing 46)
- Tbc1d21 (TBC1 domain family, member 21)
- Klc3 (kinesin light chain 3)
- Cfap65 (cilia and flagella associated protein 65)
- Cfap58 (cilia and flagella associated protein 58)
- Vdac3 (voltage-dependent anion channel 3)
- Armc12 (armadillo repeat containing 12)
